# cellular bud neck septin ring

Organism: Candida albicans SC5314
Source: Gene Ontology annotations
Aspect: cellular component
Evidence codes: IDA direct assay; IGI genetic interaction

A ring-shaped structure that forms at the site of cytokinesis in the bud neck of a budding cell; composed of members of the conserved family of filament forming proteins called septins as well as septin-associated proteins. In S. cerevisiae, this structure forms at the time of bud emergence and the septins show a high rate of exchange.

Genes annotated directly (4):
- CDC3 (septin): located in, IDA PMID:16215177; IGI with SGD:S000004306 PMID:8152419
- CDC10 (septin): located in, IDA PMID:21360736; IGI with SGD:S000000595 PMID:8152419
- CDC12 (septin): located in, IDA PMID:22366454
- CDC11 (septin): located in, IDA PMID:21360736

Identifier: GO:0000144
Parent terms: is a cellular bud neck septin structure; is a septin ring; is a cleavage apparatus septin structure
